# RED1 (Red1p)

Organism: Saccharomyces cerevisiae
Source: ChIP-Atlas target genes
Method: ChIP-seq peaks within 1 kb of the transcription start site, averaged over public experiments; at most 1,000 genes are listed

Genes ranked by mean peak score (1000):
YLR162W, YLR161W, YLR159W, YLR156W, RRT15, SRT1, ATG10, ATG8, EMC6, NTG1, MRPL38, TIF5, YMR046C, YMR045C, YBL005W-B, YBL005W-A, PEX22, GRX5, TAF4, BGL2, HRT3, PET20, NFS1, LEU2, IMD2,
YNR064C, TRX3, AHC2, ELO3, CCT7, MTW1, PFA4, ARP2, TSR4, CBP6, NOP53, CHO1, SEN54, CMK1, HLJ1, YNL011C, YNL184C, MRPL19, TRS33, DLT1, PRE2, OST3, CTH1, MBR1, ASC1,
ARA1, RRF1, KIN3, YOR342C, SNM1, RPS11A, IST3, RPL35A, RPL33B, PIN3, SGN1, POA1, RPL17A, MRPL31, HSK3, CMC1, INO2, HYM1, NPT1, SYS1, COX16, AAT1, ATP20, OST4, HAP2,
YFL068W, YER190C-B, COG7, AIR2, TPI1, CFD1, TOM40, INP1, ECM9, END3, CST26, TAM41, AIM23, AIM2, COX13, GPI11, SDH2, SYN8, ECM15, URM1, MRPL7, MET14, COX8, EMC5, YFL040W,
ECM23, UTR4, UTR2, UBC6, CYC7, YGL194C-A, RTT105, FAR1, BIM1, GFD1, COX7, PTC1, PPE1, RVS161, APM1, RSM28, CUZ1, RPL2B, MRPL6, FCY21, SMA1, RPL35B, YGL204C, ELO1, MDM10,
SPO75, SBH1, GPX1, VMA3, SNU13, SAW1, ELO2, SEC28, YGR117C, INM1, MOB2, RUB1, MTQ2, MOH1, YPR137C-B, YPR137C-A, YPL257W-B, YPL257W-A, YNL054W-A, YLR157C-B, YLR157C-A, YJR028W, YJR027W, YGR027W-A, YER138C,
YER137C-A, YDR365W-A, YDR261C-C, YAR010C, RRT8, GSH2, MXR1, BLI1, YNL140C, RPL33A, RIO2, AAH1, HPM1, COX5B, SPC29, TIM21, MIC27, HOM6, RPS11B, YGR273C, ALG2, MED4, SMM1, HEL1, GPM2,
SFM1, YPR203W, YPR202W, YHR218W, YHL049C, YFL065C, YFL064C, YBL111C, CCE1, REV7, LTP1, SCL1, PAA1, YBL036C, YOR032W-A, RCL1, MDM12, HMS1, COQ10, MRPL39, SEC53, FMP32, AIM32, CPR3, BET5,
MCP1, PAC1, EFG1, YOX1, TSA1, MRI1, LSB1, PNT1, MCX1, ALG5, IMP3, LST7, MRPS28, PAF1, MPO1, SPO73, DIM1, ACM1, TDH2, URA1, ERG4, URA5, SEC65, SAS4, UFE1,
SRB7, YMR206W, YPL119C-A, YHC3, SEN34, DAD2, MRPL9, RAD18, EST3, CTL1, SBA1, MRS4, SPC3, NAS2, HXK2, YTM1, MIG1, PRE8, PAB1, RPS5, PSA1, PEX32, CYT1, IWR1, ATR1,
ABM1, RPL14A, IMP4, SET5, OXA1, FES1, STE2, MET32, BTT1, YSA1, YKR070W, RDI1, IMA2, XPT1, BUD16, NUC1, VMA16, YPR158C-C, YOL103W-B, YOL103W-A, YML040W, YML039W, YLR256W-A, YLR227W-A, YJR026W,
YGR038C-A, YGR016W, UTP23, TAF3, LIP1, STE50, MXR2, RPL13B, BBC1, NUF2, NBA1, MF(ALPHA)1, RPS6B, RPS6A, MSO1, CUP1-2, CUP1-1, FTH1, MAF1, ERG26, PAU7, CUS2, RPS16B, UBX6, YGR038C-B,
TOM6, MDE1, BNA1, SPP2, GRX7, YAP5, FLO9, SAR1, MPA43, TIM17, CHP1, CAR1, TIF35, BNA7, SWS2, URK1, YPT7, TFG2, PRP18, TCD1, SPT15, PEA2, SMD2, UIP5, SHB17,
BUD9, RPL24A, AGA2, LIP5, QCR8, ARO8, LYS12, FLO1, CDA2, HOC1, TMA20, YPR172W, KEG1, ERJ5, SAD1, PCL2, YAF9, SOL3, SET6, OSH7, GPX2, ALG7, TAF14, YLR159C-A, YLR157C-C,
YLR156C-A, YLR154C-H, YHR054C, STE14, NRM1, CSE2, SUS1, SRP14, RPL19A, STF2, DOT5, PRS4, PET122, MRH1, SHE1, VPS21, MST1, RIM1, NOP2, ARL1, ARF2, ARF1, TLG1, SDC1, RPS23B,
NAT3, HIS5, POP8, LYS1, TPM2, PDR16, YOS1, PRM3, GPM3, CKA2, CKA1, CBP3, YCL021W-A, YLR342W-A, GAS2, SRO77, ROG3, NBP2, TAL1, YAL065C, YAL064W-B, UBX4, THI80, RBK1, FIP1,
DRE2, YCL001W-B, PPA2, PAM17, GOT1, TOM7, VPR1, RPL36B, SSF2, ORC5, MTM1, RRP6, YER138W-A, SMF3, KGD4, PRE4, TPK2, RFA2, AFT2, OCA4, ATF2, NCE103, NBP35, SIR2, YRF1-8,
YRF1-5, YRF1-1, YML133C, YEL075C, TOM22, RPS22A, RPL39, YBL055C, MRPL4, EFM5, YIR018C-A, RPL4B, RRP7, APT2, SUT2, MTR3, PUS4, TRR2, PCL6, CDC12, RPS24A, SHM2, SHM1, LCL3, OMA1,
TPC1, RRP46, PAU17, VTS1, YOP1, SGT1, ISC10, DMC1, CSL4, YBR137W, POF1, OPI10, RPL41A, RPL13A, YLR456W, UTP8, RRG7, BIL1, APS3, ZPS1, ESA1, DFP2, PRM9, MST28, TEM1,
PAU5, TIM9, RTT109, YJR124C, PFS1, MTG1, CDC33, GIS2, RPL16B, MPP6, HUR1, UBC1, RAD6, GEP7, PEX15, MIC19, DCV1, PZF1, URA3, YOR097C, HSH49, YOL029C, LDS1, GPI15, NTG2,
LSM12, HMT1, FPR2, CIA2, ATG38, ILV3, BTS1, STS1, SQT1, VPS38, RTR2, OCA6, DOS2, YKR045C, POL32, IMG2, TAP42, LOC1, GPN3, ARV1, MAK16, CAK1, RSA3, PFY1, ILM1,
IDP3, IDH1, GLE2, GCY1, RRB1, SLX1, SNI445, YMR187C, TAN1, RNT1, DDI1, RTN2, SCO2, RPS1B, GWT1, SPT14, HXT8, ABD1, PES4, TYW3, TOA2, HCA4, YFS1, YGL039W, SKI8,
RMD5, EMC4, CBF5, ERS1, HOT13, ERV14, SYF2, RPP1A, SDT1, NOP56, ATG18, YCR095W-A, SIL1, SUL1, LTO1, ATX1, LDH1, IRC6, CNS1, RAD57, PRE3, CWC15, AVT1, TIR2, THI5,
THI12, FUR1, ECM8, IPP1, HHT1, FEN2, ECM31, CTR2, ARG82, YMR317W, YMR316C-A, GOR1, YPR145C-A, TUM1, TMA16, NAT5, ISA2, CDC15, RPS7A, RKM2, UBC7, UBC13, SPI1, YRF1-7, YRF1-6,
YRF1-3, YRF1-2, YLL066C, YER189W, YER188C-A, RPS23A, YLR462W, NSA2, LCP5, SNZ1, RPS27A, PAU8, HAM1, PUS9, MRP10, YGK3, VPS68, RPL17B, IMA4, IMA3, HTB1, HO, YHR175W-A, YHR173C, YGR204C-A,
TOM20, TDA10, SLX9, MVB12, IST1, ENO2, ENO1, ARP1, HER2, TRM82, SEC14, MPC2, TMA23, RSA4, RDL2, RDL1, PRP24, HUA2, GET1, OLA1, YFR006W, VPS75, MHF2, HEM3, FUS1,
APA1, NUR1, RRP42, SCW11, MIC26, YMR321C, YGL230C, RBP95, SAM4, SAH1, RPS12, HOG1, YNL208W, YIL089W, YDR261C-D, SLO1, YOL166W-A, CPP2, TIM10, HED1, DAD1, AAD15, FUB1, COX9, CBS1,
BUB2, SOL1, RPB5, RIB7, AMF1, SUA5, HPA2, RPL37B, PLM2, MSH1, YCR090C, PHA2, DIT2, AGE2, TAZ1, VPS71, AIM20, ROX3, HIT1, LYS9, YLR154C-G, KXD1, DML1, CCT5, SRP21,
REX4, MCM10, LYS21, AVO1, EFM2, TIM18, AIM18, RPL14B, YOR111W, YML108W, NMD4, CEX1, PET130, DSF1, CPT1, CAL4, YDR034C-D, YDR034C-C, VMA8, SPC1, PIB1, RRP8, PHO80, UTP6, SRL4,
RPS30B, FYV12, CCL1, PRP31, NOP16, YHR210C, GTR1, CIC1, BOP3, YDR182W-A, PLP1, NIC96, YMC1, MUD1, FRE4, FBA1, TPP1, ATC1, YBR242W, TFB4, ARO7, YPR027C, CDC43, UPS3, NNF1,
GLC7, DGA1, ADH3, YPL068C, MRM2, LEU5, YDL218W, VMA6, SDH5, OPT2, FUN26, YHR086W-A, SPB4, RTC3, DEG1, YPR158W-A, YOR142W-A, YJL218W, YDR098C-A, YBR012W-A, REE1, NDJ1, IES4, YNR077C, NEJ1,
TVP23, MAK11, YRB30, JJJ3, DBP3, YGR127W, CKB1, PTC7, PUS5, AEP3, YAE1, RFC4, RFC2, YMR051C, YMR050C, YML045W-A, YGR161C-C, YER160C, YER159C-A, YDR316W-A, CSI2, YFT2, PHM6, SOF1, YPL257W,
HSP12, OSH6, YLR126C, YLR125W, MRP2, MET16, CLC1, YFH7, BIO2, YBP1, ATG12, YOL014W, YDL114W, OCA1, AGX1, YMC2, SNC1, SAY1, GIP4, COQ5, YNR071C, HPF1, RPS24B, RPF1, GAR1,
YOR192C-C, YDR003W-A, RCR2, KRS1, RRI1, ENP1, RSF1, YDR098C-B, PEX25, KTI12, HXT16, HXT15, IPI1, GEP4, RDS3, ASR1, ASG7, NPC2, SPS22, TVP15, TMA17, TAR1, PRS2, PER33, PAU19,
LDB18, ERG29, COF1, CDC123, SDH8, RAD14, MRPL37, HXT10, YCR099C, PAC2, YIR016W, YHL012W, MET28, YHR138C, TGL2, TDA8, SDO1, RPS17A, RPP2B, RPL30, MSS2, FAD1, CGR1, IRC23, YPT32,
YOR192C-B, TMC1, PCI8, OGG1, ETT1, SFH5, SEC6, QDR2, YPR108W-A, YPL264C, SPG3, LPP1, LOS1, HGH1, DIN7, DCD1, CRP1, ADD66, ARP4, YHB1, VPS20, NGL1, TSC13, MIX23, GPI18,
ASA1, YHI9, YAL037W, YAL037C-A, UBC9, RNA15, PEX19, NUP53, HAT2, DAP2, PEX18, MRPS17, PAU9, MAC1, YNL146W, AMK1, VCX1, VAB2, URA4, UBC11, RNA1, PCC1, MFA2, ESL2, PET54,
TFC1, PRS1, MUM3, CCW14, BET1, TGS1, AIM44, SHE2, SEC4, RSB1, LTE1, YGR035W-A, YGR035C, RPS9B, RPL26B, NTC20, KTR1, HTL1, HSP30, DET1, ATP12, YEL068C, UTP5, SPS2, NCB2,
SSU72, RPS27B, RPL25, RPL23A, ARF3, PEX34, PAM16, NHP10, KAR4, DUS4, DIG2, AIM33, YDR124W, RPC31, EPT1, CDC21, YBP2, TRM7, SSP1, RPS4B, RPS3, RHO5, PPM1, PGU1, PEX21,
IBD2, DUO1, DID2, CEP3, FUN14, ERP2, TIM22, SRL1, VBA5, VBA3, TMN3, GEX2, GEX1, FAR3, ALK2, VBA1, TIM13, RSA1, QCR9, OST5, MTC3, HOS1, CSH1, ATM1, ARL3
